GO term: ribonucleoside binding
Species: Gallus gallus
Database: Gene Ontology annotations
Description: Binding to a ribonucleoside, a compound consisting of a purine or pyrimidine nitrogenous base linked to ribose.
Identifier: GO:0032549
Parent terms: is a nucleoside binding
Aspect: molecular function
Evidence codes: IEA electronic annotation

Genes annotated directly (3):
- POLR1B (polymerase (RNA) I polypeptide B, 128kDa): enables, IEA
- POLR2B (RNA polymerase II subunit B): enables, IEA
- POLR3B (RNA polymerase III subunit B): enables, IEA
